# vestibular schwannomatosis

Organism: Mus musculus
Source: Rat Genome Database disease ontology annotations
Evidence codes: IAGP association of genotype and phenotype; IMP mutant phenotype; ISO sequence orthology

A schwannomatosis characterized by bilateral vestibular schwannomas or a combination of unilateral vestibular schwannomas, non-vestibular schwannomas, meningiomas, ependymomas, and specific eye abnormalities that has material basis in heterozygous mutation in the NF2 gene on chromosome 22q12.2. Eye abnormalities include juvenile subcapsular or cortical cataract, epiretinal membrane in a person less than 40 years old, and retinal hamartoma. This disease has been revised by international consensus. It was previously referred to as neurofibromatosis 2.

Genes annotated directly (3):
- Nf2 (neurofibromin 2): IAGP from MouseDO; ISO from OMIM; ISO from ClinVar PMID:10220142; 3 more
- Smarcb1 (SWI/SNF related BAF chromatin remodeling complex subunit B1): ISO PMID:28365909
- Vegfa (vascular endothelial growth factor A): IMP PMID:20406973; ISO PMID:19587327

Identifier: DOID:0111252
Synonyms: ACN; acoustic neurofibromatosis; BANF; Bilateral Acoustic Neurinoma; bilateral acoustic neurinomas; bilateral acoustic neurofibromatoses
Parent terms: is a acoustic neuroma; is a schwannomatosis
